GO term: neuron projection
Species: Danio rerio
Database: Gene Ontology annotations
Description: A prolongation or process extending from a nerve cell, e.g. an axon or dendrite.
Identifier: GO:0043005
Synonyms: neuron process; neuron protrusion; neuronal cell projection
Parent terms: is a plasma membrane bounded cell projection
Child terms with annotated genes: axon (193); dendrite (203); stereocilium (18); neuron projection membrane (22); neuron projection terminus (16); neuron spine (59); kinocilium (5); dendritic tree (203); photoreceptor cell cilium (38); neuron projection cytoplasm (19)
Aspect: cellular component
Further genes annotated only to more specific terms: 382
Evidence codes: IBA biological aspect of ancestor; IDA direct assay; IEA electronic annotation; IMP mutant phenotype; ISS sequence or structural similarity

Genes annotated directly (9):
- pi4k2a (phosphatidylinositol 4-kinase type 2 alpha): located in, ISS; IEA
- plppr1 (phospholipid phosphatase related 1): located in, ISS; IEA
- rab13 (RAB13, member RAS oncogene family): located in, ISS
- sfpq (splicing factor proline/glutamine-rich): located in, IDA PMID:28392072
- slc17a6a (solute carrier family 17 member 6a): located in, ISS
- slc17a6b (solute carrier family 17 member 6b): located in, ISS
- slc25a46 (solute carrier family 25 member 46): located in, IMP PMID:26168012
- smn1 (survival of motor neuron 1, telomeric): located in, ISS; IEA
- tenm4 (teneurin transmembrane protein 4): is active in, IBA | located in, ISS

Genes annotated directly: is active in, IBA (69):
- bbs2 (Bardet-Biedl syndrome 2)
- cacna1fa (calcium voltage-gated channel subunit alpha1 Fa)
- cadm1a (cell adhesion molecule 1a)
- cdh2 (cadherin 2, type 1, N-cadherin (neuronal))
- chata (choline O-acetyltransferase a)
- chl1b (cell adhesion molecule L1 like b)
- cmklr2 (chemerin chemokine-like receptor 2)
- cntn5 (contactin 5)
- cpeb1b (cytoplasmic polyadenylation element binding protein 1b)
- cpeb2 (cytoplasmic polyadenylation element binding protein 2)
- cpeb3 (cytoplasmic polyadenylation element binding protein 3)
- cpeb4a (cytoplasmic polyadenylation element binding protein 4a)
- cpeb4b (cytoplasmic polyadenylation element binding protein 4b)
- crhr1 (corticotropin releasing hormone receptor 1)
- cyfip1 (cytoplasmic FMR1 interacting protein 1)
- dtnbp1a (dystrobrevin binding protein 1a)
- fxr1 (FMR1 autosomal homolog 1)
- git1 (GIT ArfGAP 1)
- grin1b (glutamate ionotropic receptor NMDA type subunit 1b)
- hspg2 (heparan sulfate proteoglycan 2)
- ift20 (intraflagellar transport 20 homolog (Chlamydomonas))
- inpp5b (inositol polyphosphate-5-phosphatase B)
- inpp5jb (inositol polyphosphate-5-phosphatase Jb)
- inpp5ka (inositol polyphosphate-5-phosphatase Ka)
- inpp5kb (inositol polyphosphate-5-phosphatase Kb)
- kcnn3 (potassium calcium-activated channel subfamily N member 3)
- kcnn4 (potassium intermediate/small conductance calcium-activated channel, subfamily N, member 4)
- kif17 (kinesin family member 17)
- klhl14 (kelch like family member 14)
- limk1b (LIM domain kinase 1b)
- mchr1a (melanin-concentrating hormone receptor 1a)
- mchr1b (melanin-concentrating hormone receptor 1b)
- mchr2a (melanin concentrating hormone receptor 2a)
- mchr2b (melanin concentrating hormone receptor 2b)
- npbwr2a
- npbwr2b (neuropeptides B/W receptor 2b)
- npy1r (neuropeptide Y receptor Y1)
- ocrl (OCRL inositol polyphosphate-5-phosphatase)
- oprd1a (opioid receptor, delta 1a)
- oprm1 (opioid receptor, mu 1)
- rgs11 (regulator of G protein signaling 11)
- rgs7a (regulator of G protein signaling 7a)
- rgs7bpa (regulator of G protein signaling 7 binding protein a)
- rgs7bpb (regulator of G protein signaling 7 binding protein b)
- rgs9a (regulator of G protein signaling 9a)
- ric3a (RIC3 acetylcholine receptor chaperone a)
- rtn1b (reticulon 1b)
- rtn2a (reticulon 2a)
- rtn3 (reticulon 3)
- si:ch211-218o21.4 (si:ch211-218o21.4)
- si:ch211-236d3.4 (si:ch211-236d3.4)
- si:ch73-167i17.6 (si:ch73-167i17.6)
- si:ch73-278m9.1 (si:ch73-278m9.1)
- si:dkey-42l23.2 (si:dkey-42l23.2)
- slc12a5b (solute carrier family 12 member 5b)
- sstr2a (somatostatin receptor 2a)
- sstr3a (somatostatin receptor 3a)
- stau2 (staufen double-stranded RNA binding protein 2)
- stmn2a (stathmin 2a)
- stmn3 (stathmin-like 3)
- stmnd1 (stathmin domain containing 1)
- sv2a (synaptic vesicle glycoprotein 2A)
- tenm1 (teneurin transmembrane protein 1)
- tenm3 (teneurin transmembrane protein 3)
- tph2 (tryptophan hydroxylase 2 (tryptophan 5-monooxygenase))
- vip (vasoactive intestinal peptide)
- vipb (vasoactive intestinal peptide b)
- vsig10 (V-set and immunoglobulin domain containing 10)
- zgc:109913 (zgc:109913)

Genes annotated directly: is active in, IBA | located in, IEA (4):
- dlg4b (discs large MAGUK scaffold protein 4b)
- dlg1a (discs large MAGUK scaffold protein 1a)
- dlg2 (discs large MAGUK scaffold protein 2)
- dlg1b (discs large MAGUK scaffold protein 1b)

Genes annotated directly: located in, IEA (16):
- cdk5r1b (cyclin dependent kinase 5, regulatory subunit 1b (p35))
- clstn1 (calsyntenin 1)
- dbn1 (drebrin 1)
- dip2a (DIP2 acetate--CoA ligase A)
- dip2bb (DIP2 acetate--CoA ligase B (putative)b)
- dlg3 (discs large MAGUK scaffold protein 3)
- dlg4a (discs large MAGUK scaffold protein 4a)
- fat3a (FAT atypical cadherin 3a)
- fat3b (FAT atypical cadherin 3b)
- gpr158a (G protein-coupled receptor 158a)
- gpr158b (G protein-coupled receptor 158b)
- gpr179 (G protein-coupled receptor 179)
- psen1 (presenilin 1)
- sned1 (sushi, nidogen and EGF-like domains 1)
- stau1 (staufen double-stranded RNA binding protein 1)
- th2 (tyrosine hydroxylase 2)
